# regulation of establishment of protein localization

Organism: Homo sapiens
Source: miEAA, miRPathDB GO Biological process mature

microRNAs (28):
hsa-miR-625-3p, hsa-miR-378a-3p, hsa-miR-21-5p, hsa-miR-6826-5p, hsa-miR-451a, hsa-miR-27a-3p, hsa-miR-125a-5p, hsa-miR-22-3p, hsa-miR-33a-5p, hsa-miR-193a-3p, hsa-miR-223-3p, hsa-miR-143-3p, hsa-miR-550a-3p, hsa-miR-29c-3p, hsa-miR-199a-5p, hsa-miR-29b-3p, hsa-miR-126-3p, hsa-miR-203a-3p, hsa-miR-31-5p, hsa-miR-30a-5p, hsa-miR-181a-5p, hsa-miR-135a-5p, hsa-miR-146a-5p, hsa-miR-9-3p, hsa-miR-34a-5p,
hsa-miR-29a-3p, hsa-miR-205-5p, hsa-miR-200a-3p
